HP_UNUSUAL_INFECTION
Homo sapiens, MSigDB 2026.2.Hs, Human Phenotype Ontology

Unusual infection. Increased susceptibility to infection, as manifested by recurrent infection, severe or invasive infection, infection occurring in an unusual anatomical location, or infection with opportunistic organisms, that is unusual for a healthy individual of the same age. []

Exact source: HP:0032101

Members (1323):
A2ML1, AARS1, AASS, ABCA12, ABCA3, ABCB11, ABCB4, ABCD1, ABCD3, ACADVL, ACBD6, ACD, ACP5, ACTA1, ACTC1, ACTG2, ACVRL1, ADA, ADA2, ADAM17, ADAMTS3, ADAMTSL2, ADAT3, ADNP, ADORA2A,
AFF4, AGA, AGR2, AGXT, AICDA, AIRE, AK2, AKT1, ALB, ALDH18A1, ALDH1A2, ALDH3A2, ALDOA, ALG1, ALG12, ALG13, ALG3, ALG5, ALG9, ALMS1, ALOX12B, ALOXE3, ALPL, AMN, AMOTL1,
ANAPC1, ANKRD17, ANTXR2, AP1S3, AP3B1, AP3D1, APC, APRT, AQP5, ARHGAP29, ARHGEF1, ARHGEF38, ARID1A, ARID1B, ARID2, ARL2BP, ARL3, ARPC1B, ARPC5, ARSA, ARSB, ARSL, ARX, ASAH1, ASPRV1,
ASXL1, ASXL3, ATM, ATN1, ATP6AP1, ATP6AP2, ATP6V0A1, ATP6V0A2, ATP6V1B1, ATP6V1B2, ATP7A, ATP8B1, ATR, ATRX, ATXN7L3, AXIN1, B2M, B3GALT6, B4GALT7, BACH2, BAP1, BAZ1B, BCHE, BCL10, BCL11A,
BCL11B, BCL2, BCL6, BCOR, BCR, BICC1, BIRC3, BLM, BLNK, BLOC1S6, BMP4, BNC2, BORCS5, BORCS8, BPTF, BRAF, BRCA1, BRCA2, BRIP1, BRWD1, BTD, BTK, BUD23, C1GALT1C1, C1QA,
C1QB, C1QC, C1R, C1S, C3, C4A, C5, C6, C7, C8A, C8B, CACNA1B, CACNA1C, CACNA1E, CALR, CARD10, CARD11, CARD9, CARMIL2, CARS1, CASK, CASP10, CASP8, CAT, CAVIN1,
CBLB, CBLIF, CCBE1, CCDC22, CCDC39, CCDC40, CCDC47, CCNO, CCR1, CCR2, CCT3, CD19, CD247, CD27, CD274, CD28, CD3D, CD3E, CD3G, CD4, CD40, CD40LG, CD55, CD70, CD79A,
CD79B, CD81, CD8A, CDC42, CDC42BPB, CDCA7, CDH1, CDH23, CDKL5, CDON, CEACAM3, CEACAM6, CEBPE, CFAP221, CFAP298, CFAP300, CFAP410, CFAP45, CFAP52, CFAP54, CFAP74, CFB, CFD, CFH, CFI,
CFTR, CHAMP1, CHD7, CHRM3, CHRNA3, CHST14, CIB1, CIITA, CILK1, CIROZ, CISD2, CITED2, CLCA4, CLCN7, CLDN16, CLDN19, CLEC7A, CLIP2, CLPB, CLTRN, CLXN, CMPK2, COBLL1, COG1, COG4,
COG6, COG7, COL11A1, COL11A2, COL13A1, COL2A1, COL3A1, COL4A5, COL4A6, COL5A1, COL5A2, COL6A1, COL6A2, COL7A1, COLQ, COPZ1, CORIN, CORO1A, COX8A, CPLX1, CPSF3, CR2, CREBBP, CRELD1, CRIPT,
CRIPTO, CRKL, CRLF1, CSF2RA, CSF2RB, CSF3R, CSPP1, CTBP1, CTC1, CTCF, CTLA4, CTNNB1, CTNNBL1, CTPS1, CTSA, CTSC, CXCR2, CXCR4, CYBA, CYBB, CYBC1, CYP4F22, DAND5, DAW1, DBR1,
DCLRE1C, DCTN4, DDB1, DDOST, DDR2, DDX59, DDX6, DEAF1, DEF6, DEPDC5, DGCR2, DGCR6, DGCR8, DHCR7, DIAPH1, DIP2B, DISP1, DKC1, DLG1, DLK1, DLL1, DLL3, DLX4, DMRT2, DMXL2,
DNAAF1, DNAAF11, DNAAF19, DNAAF2, DNAAF3, DNAAF4, DNAAF5, DNAAF6, DNAH1, DNAH11, DNAH5, DNAH7, DNAH9, DNAI1, DNAI2, DNAJB11, DNAJB13, DNAJC21, DNAJC30, DNAL1, DNASE1L3, DNASE2, DNM1L, DNMT3B, DOCK11,
DOCK2, DOCK8, DOHH, DONSON, DOT1L, DPF2, DPM2, DPP9, DPYSL5, DRC1, DRC2, DRC4, DRG1, DSE, DSG1, DST, DYM, DYNC2I2, DYRK1A, DZIP1L, EBF3, ECE1, ECM1, EDARADD, EDN3,
EDNRA, EDNRB, EFEMP2, EFL1, EGFR, EHMT1, EIF2AK3, EIF4H, ELANE, ELF4, ELFN1, ELN, ELOVL4, ELP1, EN1, ENG, EOMES, EP300, EPG5, EPHB4, EPM2A, ERAP1, ERBB2, ERBB3, ERCC2,
ERCC3, ERCC4, ERCC6, ERF, ESS2, EXOSC9, EXT1, EXTL3, EYA4, F5, FAAP100, FADD, FAM177A1, FANCA, FANCB, FANCC, FANCD2, FANCE, FANCF, FANCG, FANCI, FANCL, FANCM, FARSB, FAS,
FASLG, FASTKD5, FAT4, FBLN5, FBN1, FBXL4, FBXO11, FBXO22, FBXO28, FBXW7, FCGR2A, FCGR3A, FCGR3B, FCHO1, FCN3, FCSK, FDXR, FEM1B, FERMT1, FERMT3, FGF8, FGFR1, FGFR3, FHL1, FIG4,
FIP1L1, FKBP6, FLI1, FLNA, FLNC, FLT1, FLT3LG, FLVCR1, FMO3, FMR1, FOCAD, FOXC2, FOXH1, FOXJ1, FOXN1, FOXP1, FOXP2, FOXP3, FUCA1, FUT8, FZD2, G6PC3, GAA, GALC, GALM,
GALNS, GALT, GANAB, GAS1, GAS2L2, GATA1, GATA2, GATA4, GATA6, GBA1, GCLC, GDNF, GEMIN4, GFI1, GFM2, GIMAP5, GINS1, GINS3, GIPC1, GJB2, GJB6, GJC2, GLB1, GLI2, GLI3,
GLIS3, GLRA2, GLUL, GMNN, GNAO1, GNB2, GNPTAB, GNS, GON4L, GORAB, GOT2, GPI, GPR35, GRHL3, GRHPR, GRIA1, GRIA3, GRIN1, GRM7, GSTM3, GTF2E2, GTF2H5, GTF2I, GTF2IRD1, GTF2IRD2,
GUK1, GUSB, H4C3, H4C5, HACD1, HAX1, HBB, HBG1, HBG2, HCK, HELLS, HEPHL1, HERC2, HFE, HGSNAT, HIVEP2, HK1, HLA-B, HLA-DPA1, HLA-DPB1, HLA-DQA1, HLA-DQB1, HLA-DRB1, HMOX1, HOXA13,
HPGD, HPS6, HPSE2, HSPA9, HYAL1, HYDIN, HYOU1, IARS1, IARS2, ICOS, ICOSLG, IDH1, IDS, IDUA, IER3IP1, IFIH1, IFNAR1, IFNAR2, IFNG, IFNGR1, IFNGR2, IFT122, IFT140, IFT54, IFT56,
IGBP1, IGF2R, IGHG2, IGHM, IGKC, IGLL1, IGSF3, IKBKB, IKBKG, IKZF1, IKZF2, IKZF3, IL10, IL10RA, IL10RB, IL12A, IL12A-AS1, IL12B, IL12RB1, IL17F, IL17RA, IL17RC, IL21, IL21R, IL23R,
IL27RA, IL2RA, IL2RB, IL2RG, IL36RN, IL6, IL6R, IL6ST, IL7, IL7R, INPP4A, INPPL1, INSR, IRAK4, IRF1, IRF2BP2, IRF3, IRF4, IRF5, IRF6, IRF7, IRF8, IRF9, ISCA2, ISG15,
ISL1, ITCH, ITGA3, ITGA6, ITGA7, ITGAV, ITGB2, ITGB4, ITK, ITPR3, IVNS1ABP, JAGN1, JAK1, JAK2, JAK3, JAM2, KANSL1, KAT5, KAT6A, KAT6B, KATNIP, KCNA1, KCNJ6, KCNN4, KCTD1,
KDM5C, KDM6A, KDM6B, KIAA0586, KIF15, KIF20A, KLF1, KLRC4, KMT2A, KMT2B, KMT2C, KMT2D, KMT5B, KNSTRN, KPTN, KRT1, KRT14, KRT5, KRT6A, L2HGDH, LAMA2, LAMA3, LAMB2, LAMB3, LAMC2,
LAMTOR2, LAT, LBR, LCK, LCP2, LDB3, LEP, LEPR, LETM1, LGI1, LIFR, LIG1, LIG3, LIG4, LIMK1, LIPN, LMBRD1, LMNB1, LMNB2, LMOD1, LONP1, LRBA, LRIF1, LRIG2, LRP12,
LRRC56, LRRC7, LRRC8A, LRRC8C, LTBP1, LTBP3, LTBP4, LYST, MAD2L2, MAGEL2, MAGT1, MALT1, MAN2B1, MAN2B2, MANBA, MAP3K14, MAP3K20, MAP3K7, MAPK1, MARS2, MASP2, MAU2, MBD5, MBL2, MBTPS1,
MBTPS2, MC2R, MCCC1, MCIDAS, MCM10, MCM4, MCTS1, MDFIC, MDGA2, MDM4, MECP2, MED12, MED13L, MED16, MED25, MEFV, MEG3, MEGF10, MESP2, MET, METTL27, MGAT2, MGME1, MGP, MID1,
MIF, MINPP1, MIR140, MKRN3, MLXIPL, MMEL1, MMP1, MMUT, MNS1, MNX1, MOCS3, MPEG1, MPLKIP, MRAP, MRTFA, MS4A1, MSN, MST1, MSX1, MTHFD1, MTM1, MVK, MYD88, MYH11, MYH3,
MYH6, MYL2, MYL9, MYLK, MYO1H, MYO5A, MYORG, MYPN, MYSM1, NAA10, NAA60, NABP1, NADK2, NAE1, NAGLU, NBEA, NBN, NCF1, NCF2, NCF4, NCKAP1L, NDC1, NDE1, NDN, NDUFA6,
NDUFC2, NECTIN1, NEK10, NEK8, NELFA, NEUROD2, NEUROG3, NF1, NFASC, NFE2L2, NFIX, NFKB1, NFKB2, NFKBIA, NGLY1, NHEJ1, NHLRC1, NHP2, NIPAL4, NIPBL, NKX2-1, NKX2-5, NLRC4, NLRP12, NLRP3,
NME5, NME8, NNT, NOD2, NODAL, NOP10, NOS1, NOTCH2, NOTCH2NLC, NOTCH3, NPAP1, NPHS1, NPM1, NR1H4, NR3C1, NRAS, NRTN, NSD2, NTRK1, NUDCD3, NUMA1, NUP214, NUTM2B-AS1, NXN, OAS1,
OCA2, OCRL, ODAD1, ODAD2, ODAD3, ODAD4, ODC1, OFD1, ORAI1, ORC6, OSTM1, OTULIN, P4HA2, PAFAH1B1, PAK2, PALB2, PAN2, PANK2, PARN, PCGF2, PCNT, PCYT1A, PDCD1, PDGFB, PDGFRA,
PDGFRB, PDGFRL, PDHA1, PEPD, PET117, PEX1, PEX19, PEX5, PGM1, PGM3, PHIP, PHKA2, PHKB, PHKG2, PI4K2A, PI4KA, PIGA, PIGG, PIGN, PIGP, PIGQ, PIGU, PIK3CA, PIK3CD, PIK3CG,
PIK3R1, PKD1, PKD2, PKHD1, PKLR, PKP1, PLA2G6, PLCG2, PLCH1, PLD4, PLEC, PLEKHM1, PLG, PLOD1, PLP1, PLVAP, PML, PMM2, PNKP, PNP, PNPLA2, POGZ, POLA1, POLD1, POLD3,
POLE, POLR1A, POLR2A, POLR3A, POLR3F, POLR3GL, POMP, POT1, POU2AF1, PPFIA3, PPM1D, PPP1R21, PRDM12, PRF1, PRIM1, PRKAR1A, PRKAR1B, PRKCD, PRKDC, PRMT7, PRPS1, PRTN3, PSAP, PSEN1, PSENEN,
PSMB10, PSMB4, PSMB8, PSMB9, PSMD12, PTCD3, PTCH1, PTCRA, PTEN, PTPN22, PTPN6, PURA, PWAR1, PWRN1, PYROXD1, RAB27A, RAB32, RAB3GAP2, RAC1, RAC2, RAD21, RAD51, RAD51C, RAG1, RAG2,
RAI1, RALGAPA1, RANBP2, RAP1B, RARA, RASGRP1, RBCK1, RBMX, RBSN, RECQL, REEP1, REL, RELA, RELB, RET, RFC2, RFC4, RFT1, RFWD3, RFX5, RFX7, RFXANK, RFXAP, RHOBTB2, RIC1,
RILPL1, RIN2, RIPK1, RMP64, RMRP, RNF113A, RNF125, RNF13, RNF168, RNF2, RNF31, RNH1, RNU2-2, RNU4-2, RNU4ATAC, RNU5B-1, RNU6ATAC, RNU7-1, ROR2, RORC, RPGR, RPL10, RPL11, RPS14, RRP12,
RSPH1, RSPH3, RSPH4A, RSPH9, RTEL1, RTL1, RTN2, RUNX2, RYR1, SAMD9, SAMD9L, SASH3, SATB1, SBDS, SCN10A, SCN11A, SCN1B, SCN2A, SCN9A, SCNN1A, SCNN1B, SCNN1G, SDCCAG8, SDHD, SDR9C7,
SEC61A1, SEL1L, SELENON, SEMA3C, SEMA3D, SEMA4D, SEPSECS, SERAC1, SERPINA1, SERPINH1, SETBP1, SETD1A, SETD2, SF3B1, SFTPB, SFTPC, SGCG, SGSH, SGSM3, SH2D1A, SH3KBP1, SHANK3, SHH, SHROOM4, SIAH1,
SIK1, SIM1, SIN3A, SIX3, SKIC2, SKIC3, SKOR2, SLC11A1, SLC16A2, SLC19A1, SLC1A4, SLC20A2, SLC25A22, SLC25A24, SLC26A2, SLC26A9, SLC29A3, SLC2A1, SLC32A1, SLC34A2, SLC35A1, SLC35A2, SLC35C1, SLC37A4, SLC39A4,
SLC39A7, SLC39A8, SLC3A1, SLC41A1, SLC46A1, SLC4A10, SLC52A3, SLC5A2, SLC6A14, SLC6A19, SLC7A7, SLC7A9, SLC9A3, SLF2, SLX4, SMARCA2, SMARCA4, SMARCAL1, SMARCB1, SMARCC2, SMARCD1, SMARCD2, SMARCE1, SMC1A, SMG9,
SMN1, SMO, SMPD1, SNAP29, SNORA31, SNORD115-1, SNORD116-1, SNRPN, SNX10, SOCS1, SON, SOX11, SOX17, SOX4, SOX9, SP110, SPAG1, SPEF2, SPI1, SPIB, SPINK5, SPPL2A, SPTBN1, SPTBN4, SRCAP,
SREBF1, SRP19, SRP54, SRY, STAG2, STAR, STAT1, STAT2, STAT3, STAT4, STAT5B, STAT6, STIL, STIM1, STING1, STK36, STK4, STOX1, STX11, STX1A, STX3, STXBP2, SUCLG1, SULT2B1, SYK,
TAF1, TAF4, TAFAZZIN, TAOK1, TAP1, TAP2, TAPBP, TARS1, TASP1, TBC1D23, TBC1D24, TBC1D32, TBCD, TBCE, TBK1, TBL1XR1, TBL2, TBX1, TBX20, TBX21, TBX6, TCEAL1, TCF3, TCF4, TCIRG1,
TCTN3, TECPR2, TERC, TERT, TET2, TF, TFE3, TFG, TFRC, TGFB1, TGIF1, TGM1, THOC6, THRB, TICAM1, TIMM8A, TIMMDC1, TINF2, TLL1, TLR3, TLR4, TLR7, TLR8, TM2D3, TMC6,
TMC8, TMCO1, TMEM270, TMEM63B, TMEM70, TMEM94, TNF, TNFRSF11A, TNFRSF13B, TNFRSF13C, TNFRSF1A, TNFRSF9, TNFSF11, TNFSF15, TNNI3, TNNT2, TNPO3, TNRC6B, TNXB, TOM1, TONSL, TOP2B, TOP3A, TP53, TP63,
TP73, TPI1, TPM2, TPM3, TPP2, TRAC, TRAF3, TRAF3IP2, TRAF7, TRAIP, TREX1, TRIM37, TRIM8, TRIO, TRIP11, TRIP4, TRPS1, TRRAP, TSC1, TSC2, TSEN15, TSEN2, TSEN34, TSEN54, TSHZ3,
TTC12, TTC7A, TXNRD2, TYK2, TYMS, UBA2, UBAC2, UBAP2L, UBB, UBE2A, UBE2T, UBE3B, UFC1, UGP2, UHRF1, UMPS, UNC119, UNC13A, UNC13D, UNC93B1, UNG, UQCRH, UROC1, UROD, UROS,
USB1, USP18, USP26, USP48, USP8, USP9X, VANGL1, VARS1, VIPAS39, VPS33A, VPS33B, VPS35L, VPS37D, VPS45, VPS4A, VPS51, WAC, WAS, WASF1, WASHC5, WDR1, WDR19, WDR26, WDR35, WDR83OS,
WFDC2, WFS1, WIPF1, WRAP53, XIAP, XPO1, XPR1, XRCC2, YARS1, YY1, ZAP70, ZBTB16, ZBTB24, ZBTB7A, ZEB2, ZFPM2, ZIC2, ZMYND10, ZNF341, ZNF668, ZNF699, ZNFX1, ZNHIT3
